Organism: Saccharomyces cerevisiae S288C
Source: Alliance of Genome Resources disease annotations
Evidence codes: IEA electronic annotation

Associated genes (1):
- FOL2 (GTP cyclohydrolase I): implicated via orthology, IEA based on GCH1 (Hsa), Gch1 (Mmu)

Disease: BH4-deficient hyperphenylalaninemia B
A tetrahydrobiopterin (BH4)-deficient hyperphenylalaninemia that is characterized by hyperphenylalaninemia, depletion of the neurotransmitters dopamine and serotonin, and progressive cognitive and motor deficits that has material basis in homozygous or compound heterozygous mutation in the GCH1 gene on chromosome 14q22.2.
Identifier: DOID:0112225
Synonyms: GTP cyclohydrolase 1 deficiency; GTP Cyclohydrolase I Deficiency; GTP CYCLOHYDROLASE I DEFICIENCY WITH HYPERPHENYLALANINEMIA; HPABH4B; tetrahydrobiopterin-deficient hyperphenylalaninemia B; tetrahydrobiopterin-deficient hyperphenylalaninemia due to GTP cyclohydrolase I deficiency
Parent terms: is a autosomal recessive disease; is a tetrahydrobiopterin (BH4)-deficient hyperphenylalaninemia; is a phenylketonuria
